# isolated mitochondrial myopathy

Organism: Danio rerio
Source: Alliance of Genome Resources disease annotations
Evidence codes: IEA electronic annotation

A mitochondrial myopathy that is characterized by onset of proximal lower limb weakness and exercise intolerance in the first decade of life and that has material basis in heterozygous mutation in the CHCHD10 gene on chromosome 22q11.

Associated genes (2):
- chchd2 (coiled-coil-helix-coiled-coil-helix domain containing 2): implicated via orthology, IEA based on MIX17 (Sce)
- chchd10 (coiled-coil-helix-coiled-coil-helix domain containing 10): implicated via orthology, IEA based on CHCHD10 (Hsa), Chchd10 (Mmu), MIX17 (Sce)

Identifier: DOID:0081357
Synonyms: Autosomal dominant mitochondrial myopathy with exercise intolerance; IMMD; MITOCHONDRIAL MYOPATHY, ISOLATED, AUTOSOMAL DOMINANT
Parent terms: is a autosomal dominant disease; is a mitochondrial myopathy
